# sperm transfer continuation defective

Organism: Caenorhabditis elegans
Source: WormBase phenotype annotations

Any variation in the continued movement of sperm through the vas deferens, exiting the cloaca, compared to control. In C. elegans, when all sperm that exit the seminal vesicle have been released, the spicules retract into the male.

Genes whose perturbation gives this phenotype (1):
- unc-18 (Acetylcholine regulator unc-18): (allele) WBPaper00028400

Identifier: WBPhenotype:0004012
Parent terms: is a sperm transfer defective
